# ERBB2-ERBB3 signaling pathway

Organism: Homo sapiens
Source: Harmonizome dataset GO Biological Process Annotations 2025
Set type: biological process
Association: gene-biological process associations from curated gene annotations
Measurement: association by literature curation

A series of molecular signals initiated by binding of a ligand to a ERBB3 receptor on the surface of a cell, followed by transmission of the signal by a heterodimeric complex of ERBB2 and ERBB3. ERBB2, which does not bind any known ligand, is activated through formation of a heterodimer with another ligand-activated ERBB family member such as ERBB3. ERBB3 also has impaired kinase activity and relies on ERBB2 for activation and signal transmission. (Gene Ontology, GO_0038133)

Genes (2):
- MYOC (myocilin)
- NRG1 (neuregulin 1)

Link: http://amigo.geneontology.org/amigo/term/GO:0038133
